microRNA set: phagolysosome assembly (GO:0001845)
Species: Mus musculus
Database: miEAA, GO Annotations indirect mature

microRNAs (27):
- mmu-miR-1195
- mmu-miR-1199-5p
- mmu-miR-124-3p
- mmu-miR-1896
- mmu-miR-216b-5p
- mmu-miR-297b-3p
- mmu-miR-297c-3p
- mmu-miR-3089-5p
- mmu-miR-320-3p
- mmu-miR-3572-3p
- mmu-miR-466a-3p
- mmu-miR-466d-3p
- mmu-miR-466e-3p
- mmu-miR-466f-3p
- mmu-miR-466n-3p
- mmu-miR-466q
- mmu-miR-467b-3p
- mmu-miR-467c-3p
- mmu-miR-467d-3p
- mmu-miR-467e-3p
- mmu-miR-467f
- mmu-miR-467g
- mmu-miR-5135
- mmu-miR-568
- mmu-miR-669c-3p
- mmu-miR-7013-3p
- mmu-miR-7217-5p
